Organism: Homo sapiens
Source: Enrichr library Virus-Host PPI P-HIPSTer 2020
Set type: human proteins that interact, or are predicted to interact, with a virus or viral protein
Resource: http://phipster.org/

Genes (384):
HAVCR1, PDE4D, KIR3DP1, NCR2, VSTM2B, SIGLEC15, PSG11, UBQLN4, SIGLEC6, FASLG, PFAS, SLAMF6, CD300A, TREML4, TRBC2, BTRC, CD8B, SMAD3, BAG3, THPO, HSP90AB1, Q6P2N6, EVL, VCP, KLK5,
LYZL1, BTN3A1, RALA, VSTM4, BMPR1B, PFDN4, VPREB3, IL36G, HLA-H, ROR2, HLA-DRB1, LYZL4, CRTAM, TARS1, ARF6, RAB27A, HLA-DMA, PTCRA, APC, PRNP, A8MT79, BACE2, NEXN, CD1C, SMN1,
PTPRS, TRBV12-3, YWHAZ, NECTIN2, ITGB4, KIR3DL1, KIR2DL5B, IGF1R, PTPRC, ILDR1, RAB9B, KAZALD1, EPHA7, CCL7, IL1RAPL1, GRB2, STMN4, DPP4, PLS3, TARM1, HLA-G, PIK3R1, SRC, TAP2, ITGA10,
EPOR, RAP1A, YWHAH, LTA, UBQLN3, CALR, RAB34, RAB5C, VEGFD, APP, KDR, CD300LD, HLA-DQA2, VSIG4, VWA2, LILRA1, HEPACAM, ERBB4, IGSF3, LEPR, IGSF6, ICAM1, CSNK2A1, FAS, MDM4,
IL1R2, SIGLEC11, GPA33, HLA-DOB, MYLK, CD244, KIR2DL1, NEDD8, CCL16, RAPH1, UNC5A, LILRB4, ESAM, STAT3, ITGB5, CCL11, KALRN, CD200, UBD, TRIM28, SIRPB2, MGMT, SIRPD, CCL5, THY1,
NRG1, AMY2B, TRGC2, SIRPB1, NPTN, PSMD1, FN1, CLMP, ICOS, KIR2DS1, HSP90AA1, CD40LG, PDCD1, RPS27A, AMY1A, SIRPA, MYOT, TRDC, CD274, TLR3, PRSS3, TREML2, HLA-DRA, YWHAG, VSIG2,
HMCN2, TIMD4, GSK3B, RAB31, TMIGD1, NPHS1, FCRLA, ST14, SCN2B, COL6A3, HHLA2, PSMD4, SIGLEC1, COL6A6, KIR2DL5A, HLA-B, NPM1, ICOSLG, CEACAM4, VSIG10, PTPRB, ITGA4, VSIG1, VCAM1, HSPA4,
CD83, RAP1B, RAD23B, VCPIP1, CXADR, SCN4B, LILRB2, EP300, F11R, ERBB2, KIR3DL2, FLNC, SUMO1, SPACA5, SFN, MPZL1, UBC, SPACA3, IGSF9, DAAM1, MOG, JAM2, FLT4, AMY2A, YWHAQ,
RAB6B, ARRB2, KIR2DL3, CSF2RB, LBR, MDN1, FLT1, BTNL10P, PILRB, PSG2, SQSTM1, LSAMP, DIAPH1, MICA, IL6ST, MPZ, HAPLN1, SUMO2, NAF1, RPL13, PTPRJ, FGFR1, CD300E, YWHAB, VEGFB,
ESR1, UBB, KIR2DS2, ADRB2, CTLA4, PSG4, BTN3A2, JAM3, SLAMF8, SCN3B, TRIB3, TNF, PECAM1, IL18BP, ARHGEF11, CD4, FGFRL1, AZGP1, NCR1, HLA-DPA1, TP53, HLA-DQB2, CD8A, CD200R1L, IL20RA,
EZR, MPZL3, FCMR, CEACAM19, YLPM1, CD200R1, IQUB, LILRB1, CELA1, ISG15, MYBPC2, CD226, OR56A1, FGFR4, MPZL2, CMA1, ALPK2, WASF1, SLAMF9, CEACAM1, SRPK2, TRA, MXRA8, HLA-DQA1, BCAM,
NRG2, VWF, CD79A, VCAN, KIR3DS1, IL2RB, TRB, PSG5, IL40, KIR2DL2, ITGAM, ELAVL1, CEACAM21, HAPLN2, LY6G6F, PSG8, CADM2, CD79B, IGSF11, HLA-C, IGSF5, NECTIN3, MT-CO2, UBTD2, CCL8,
YWHAE, CD28, CD300LG, VEGFA, RAB5A, HLA-DRB4, FBXW11, LRFN4, VSTM2L, LRRC32, INSRR, VSTM5, FCAMR, VWA1, TREM2, CEACAM16, CD3E, MYBPHL, ITGB1, COL6A5, FLNB, LIFR, LMO2, LRRC24, TNNI1,
NECTIN4, MSN, ALPK3, ERBB3, ITGAL, IZUMO1, LILRB5, MUSK, BSG, PDGFRL, CTNNB1, LYZ, CADM3, CD80, UQCRFS1P1, CD7, TRGC1, NID2, TDRD3, FLNA, CDK2, TAPBPL, MEX3C, ITGB7, IL1B,
FMNL1, IL2RA, CUL4B, PAN2, HLA-DRB3, TMPRSS11B, VARS1, TTN, BTNL9, ATP1B1, F3, IGSF8, MATN4, EGFR, CRLF2, NECTIN1, STAT1, CD300C, SPEG, SLAMF7, TNFRSF10B, AXL, ARHGEF4, TRGV3, RAB10,
HLA-DOA, IL7R, BRCA1, LYZL2, RRAS, B2M, INSR, HLA-A, HRAS

Set: Monkeypox virus bifunctional hemagglutinin/type-I membrane glycoprotein
